Organism: Homo sapiens
Source: Harmonizome dataset Rummagene Transcription Factor Associations 2026
Set type: transcription factor
Association: gene-transcription factor associations from automated text-mining of biomedical literature
Measurement: association by text-mining

Genes (14):
ANKRD42 ARHGEF7 BTRC C14orf132 C5orf24 CLASP1 FHL1 MRAS PISD PPFIA4 RAB11FIP4 RASGEF1A SESN3 SLK

Gene set: PMC11495544-JPN-240026-at-2.pdf-105-CSRNP3_CSRNP3
Study: PMC11495544
